Compound: hydrochloric acid
Species: Homo sapiens
Database: DSigDB
Evidence: text mining of abstracts

Genes named with it (11):
- ALB (albumin): PMID 23681142, 19835974, 21072801, 22163161, 20542026, 23696406
- BBS9 (Bardet-Biedl syndrome 9): PMID 21069958, 21720120, 22667090, 22097794, 20939292, 23204011
- CFB (complement factor B): PMID 24504693, 22159434, 24975249, 23746406, 24067632, 20008913
- CYLD (CYLD lysine 63 deubiquitinase): PMID 22516696, 21289402, 20009179, 24586246, 23725791
- DNER (delta/notch like EGF repeat containing): PMID 24520687, 21289402, 22165254, 21571293, 22852326
- F3 (coagulation factor III, tissue factor): PMID 24955370, 23630419, 20585168, 20947089, 23696406
- IL6 (interleukin 6): PMID 24256698, 22044313, 22044313, 24722174, 21118312, 21825929
- MPO (myeloperoxidase): PMID 24816808, 22044313, 24336880, 23588118, 21503129, 25022445
- PAGR1 (PAXIP1 associated glutamate rich protein 1): PMID 21427940, 21357989, 22851846, 22970560, 22954692
- TRAPPC9 (trafficking protein particle complex subunit 9): PMID 21391503, 23878943, 20516732, 24842400, 24021294
- XDH (xanthine dehydrogenase): PMID 23204011, 24479329, 21394078, 23961169, 22783067
